Gene list: negative regulation of DNA biosynthetic process
Species: Homo sapiens
Database: Harmonizome dataset GO Biological Process Annotations 2025
Description: Any process that stops, prevents or reduces the frequency, rate or extent of DNA biosynthetic process. (Gene Ontology, GO_2000279)
Link: http://amigo.geneontology.org/amigo/term/GO:2000279
Set type: biological process
Association: gene-biological process associations from curated gene annotations
Measurement: association by literature curation

Genes (27):
ACD ADIPOQ ANKRD1 CDPF1 CTC1 DACH1 DCP2 EXOSC10 GNL3L HNRNPA1 HNRNPC HNRNPU NAT10 NIBAN2 PARP3 PIF1 PINX1 PML POT1 STN1 TEN1 TENT4B TERF1 TERF2 TINF2
TP53 XRN1
